Organism: Homo sapiens
Source: Harmonizome dataset GeneRIF Biological Term Annotations
Set type: biological term
Association: gene-biological term associations from literature-supported statements describing functions of genes
Measurement: association by literature curation

Genes (58):
MDK CHSY1 APOO CD44 ACAN CXCL8 PF4V1 SP1 TNFAIP6 PPARG LACRT ANXA6 PRKN TGFB1 CSGALNACT1 DSE CHST10 COL1A1 FCGR2A BGN CTSK MMP9 SOX9 CHST11 ACTN1
BMP4 HRAS FGF2 ZBTB7B CHST3 LGALS3 HSPG2 DCN ADAMTS5 COL1A2 CSPG4 PF4 SRPX2 LAMA3 HAS2 SDC1 SMC3 CTNNB1 CHSY3 PTPRS DMP1 AMBP HPSE HYAL4 LUM
CHPF2 CSGALNACT2 PTN VCAN NRP1 ADGRE2 IL4 CHPF

Gene list: chondroitin
